GO term: negative regulation of adenylate cyclase-activating glucose-activated G protein-coupled receptor signaling pathway
Species: Candida dubliniensis CD36
Database: Gene Ontology annotations
Description: Any process that stops, prevents, or reduces the frequency, rate or extent of the adenylate cyclase-activating glucose-activated G protein-coupled receptor signaling pathway.
Identifier: GO:0110034
Synonyms: negative regulation of adenylate cyclase-activating glucose-activated G-protein coupled receptor signaling pathway
Parent terms: is a negative regulation of adenylate cyclase-activating G protein-coupled receptor signaling pathway; is a regulation of adenylate cyclase-activating glucose-activated G protein-coupled receptor signaling pathway; is a negative regulation of glucose mediated signaling pathway
Regulates: negatively regulates adenylate cyclase-activating glucose-activated G protein-coupled receptor signaling pathway
Aspect: biological process
Evidence codes: IEA electronic annotation

Genes annotated directly (2):
- SCH9 (serine/threonine protein kinase): acts upstream of or within, IEA
- PDE1 (3',5'-cyclic-nucleotide phosphodiesterase PDE1): acts upstream of or within, IEA
